Organism: Homo sapiens
Source: ChEA3, GTEx co-expression library
Content: the 300 genes whose expression follows the factor's most closely across GTEx samples

Co-expressed genes (300):
GPR62, SLAIN1, CLDND1, LINC01630, MOG, ERMN, MAG, PAQR6, BCAS1, HAPLN2, FEZ1, CNTN2, DBNDD2, TMEM278, TMEM144, CNP, PRR18, SEPTIN8, MVB12B, TMEM151A, TMEM235, CNDP1, GPR37, NKAIN2, MOBP,
CARNS1, PLEKHB1, MBP, PIP4K2A, LINC03122, LINC00609, CHADL, PKP4, TP53INP2, LHPP, SLC5A11, KLHL32, ANLN, CNTNAP4, LINC01877, TTYH2, MTURN, C10orf90, PAQR4, APLP1, GJC2, NTM-AS1, FAHD2CP, NIPA1, LINC01445,
NKX2-2, SYNJ2, QDPR, SHTN1, SPOCK3, KIF6, PLP1, SLCO1A2, LLGL1, PACC1, UGT8, PSRC1, STMN4, SLC44A1, PEX5L, PDE6B, TMTC4, SIRT2, TBC1D12, AGPAT4, CDK18, FGF1, OLIG2, LINC00320, ADARB2,
OLIG1, SOX8, PACS2, SEC14L5, ENOPH1, DPYSL5, MARCKSL1, MAP7, FA2H, FMNL2, ANKRD40, LINC01608, C22orf46P, C12orf76, SEPTIN4, NIFK-AS1, ABCA2, PRRG1, DOHH, GAL3ST1, PAAF1, RNF220, GOLGA7, DYNC1LI2, NACAD,
LINC00639, LINC01102, HIPK2, CMTM5, LINC02226, BDNF-AS, CERCAM, ZNF536, TRIM41, PAQR8, ROM1, LANCL1, HDAC2-AS2, SLC48A1, RAPGEF5, GDF1, EVI2A, AMER2, TBCB, LMCD1-AS1, LINC01978, RFTN2, LGI3, SAP18, CLIP2,
TMEFF1, LINC01792, PAIP2B, LRRC63, PSG8-AS1, MAP6D1, S100B, TMEM229A, MAP4K4, SEMA4D, DSCAML1, MTMR10, LPAR1, ST18, TRAK2, KCNJ10, PXK, RASSF2, ATG4C, C18orf32, SH3GL3, TSR2, QKI, GMFB, COLGALT2,
PEA15, ZEB2, GFAP, PHACTR3, CDK19, MEGF10, TUBA1A, GPM6B, GPRC5B, ASPA, PCDH9, MYRF, CENPB, SNORC, ASPHD1, TRIM2, CTNNA3, EDIL3, FRMD5, PTP4A2, TSC22D4, CPB2-AS1, RAB11FIP4, ADARB2-AS1, ARHGAP22,
LINC01103, OMG, CCP110, LINC01299, FGFR2, TMC7, ZNF664, OPALIN, TULP4, ADORA1, POU3F3, SLC24A2, DTNB, FAM124A, B3GAT1, MAP4, WNK1, C1orf122, KLK6, ZFYVE16, NIPAL3, RNF141, PHLPP1, CDK2AP1, DENND5A,
SEPTIN7, FAM171A1, LDLRAD4, LACC1, ABHD17B, POLR2F, FAM181B, VXN, KIF5B, NICOL1, ZCRB1, C21orf91, FAM222A, CA14, DNAJB2, PRTFDC1, CADM4, PMP2, SCD5, ARL8A, HOXD1, LINC01549, ANKS1B, ERBIN, HMX1,
RAP1GDS1, LINC00486, ZCCHC17, RNF13, TYMSOS, HHIP, KCNK10, TCEAL7, LINC02473, ACBD5, LAMP2, LINC02072, GRID1, KCNH8, COBL, SVIP, SH3TC2, SLC35A5, POGK, DAAM2, PLPPR1, ITPK1, KIAA0930, PHYHIPL, KCNQ1DN,
HCN2, RAB40B, LRRC8D, TF, FAM219A, CCDC88A, PCYT1B, GRM3, TPPP, LINC00323, GAB2, VSTM2B, ZDHHC14, ENPP2, MTSS2, FNTB, IL1RAPL1, PTPN11, TRAM1L1, LARP6, IGIP, POU3F2, CDH20, SPECC1, OR2L13,
HDAC11, MTCL3, PTPRD, AGAP1, MID1IP1, OR2L2, AIF1L, SRP14-DT, GET1, DNER, SPAG16, GDF11, MDGA2, ZCCHC24, JAKMIP3, ZNF708, PLLP, FBXW4, SERINC1, DPYSL2, PLAAT3, CCDC13-AS1, TMEFF2, MOB3B, ROGDI

Transcription factor: NKX62
